microRNA set: astrocyte cell migration (GO:0043615)
Species: Homo sapiens
Database: miEAA, GO Annotations indirect mature

microRNAs (11):
hsa-let-7g-3p, hsa-miR-1-3p, hsa-miR-124-3p, hsa-miR-155-5p, hsa-miR-206, hsa-miR-223-3p, hsa-miR-24-3p, hsa-miR-26b-5p, hsa-miR-495-3p, hsa-miR-518a-5p, hsa-miR-98-5p
